GTEx Blood 20-29 vs 70-79
Homo sapiens, Harmonizome dataset GTEx Tissue-Specific Aging Signatures

aging signature described by "GTEx [Tissue] [Background Age] vs [Sample Age]" (Genotype Tissue Expression)

Set type: tissue sample
Association: gene-tissue sample associations by differential expression of gene across tissue samples
Measurement: gene expression by RNA-seq

Increased expression (136):
HSPA7, GADD45B, CXCL12, AASS, CYTIP, PPDPF, NEAT1, PHLDA2, TGFBR3, PLIN2, MALAT1, SLC3A2, ABI3, RGS9, GTPBP1, CALR, DDIT4, HSPA1B, RRN3P2, MYBL1, SNORD10, CYP2E1, EMD, NFYA, PDGFRB,
PDIA3, NR4A1, PHF8, SLC9A9, EVC2, HSPA5, SERPINH1, HSPH1, ATF3, GPR183, F2R, JUN, CCL4, LINC-PINT, PDE4A, CSRNP1, GZF1, STIP1, CMKLR1, AVPI1, DTHD1, STX1A, MAFF, DNAJB1, H2BC18,
H2BC8, PPP1R15A, SRSF3, NGFR, XPNPEP2, ERRFI1, COPZ2, FKBP4, PER1, L3MBTL4, ARHGDIA, RALGDS, AGAP3, SLC4A4, HK2, SETBP1, RHOC, FKBP10, BRD4, SLC20A1, RHOB, TBX21, DUSP10, JAG2, SPON2,
UBAP2L, PAK6, IRF6, FAM50A, TPRG1, ZBTB20, BHLHE40, HNRNPM, SERPINA3, KAT6A, EAF1, ADGRB1, APOC1, ARF6, DHCR7, DDIT3, H2BC9, TPM4, YBX1, H2BC26, GATAD2B, JMJD6, HBEGF, DLG5, IL18BP,
TBC1D7, MVD, EIF1, HSF1, ADORA2A-AS1, RLF, HSPB1, ETF1, SF3A1, JAKMIP1, H2BC5, HILPDA, PTP4A1, RMC1, GK5, SRSF4, NR4A2, CDKN1A, PLEK, SYAP1, ING1, PDE4D, SLC4A8, CCDC85C, TRIB1,
LOC102724428, GUK1, SCD5, PATL1, PLAU, AUTS2, ZFP36, HES4, ACP6, STAU1, DLGAP4

Decreased expression (83):
LINC01003, LYSMD1, ZSWIM1, ZNF174, SDCBP2-AS1, KIAA1614, PIP4K2B, POU5F1, BRF2, RAPGEF3, ZNF768, CCR7, LRRN3, LOC105370941, LINC01963, GLIS2, PIGB, ILRUN-AS1, ASTE1, ATP6V1E2, MBD4, OXLD1, ZNF425, RTL10, KLC4,
GPC1-AS1, SLC35E3, MED9, ZNF763, NLRX1, STK35, CES2, TMEM119, FBXL19, ZNF747, ZKSCAN7, ZNF740, RHOQ-AS1, ING4, ZNF540, PDCD6, DNAL4, PAGR1, ORAI3, ZNF606, ZBED1, CLN5, NCBP2AS2, ZNF576, MRPL20-AS1,
RNF170, KBTBD4, PRDM2, SPRING1, HIF1AN, TCEANC2, AMACR, TUBD1, CYB561D1, UNC119B, TBCC, MOCS3, ZNF689, FAAP24, PEX11B, MSS51, MED18, SPMIP8, LRRC61, SPOP, ZNF671, IFT70B, PYGO2, GOLPH3L, ZSWIM3,
LINC01089, TSSK6, H6PD, PIGX, VOPP1, ZNF33A, ZNF20, ZNF408
